# PRDM13 (PR/SET domain 13)

Organism: Homo sapiens
Source: ChEA3 tissue library, circulatory
Content: genes co-expressed with the factor in samples of this tissue

Co-expressed genes (300):
GABRD, RP5-862P8.3, RPSAP65, ADGRA1, NTMT2, ERAS, RP13-644M16.5, LRRTM1, RP11-90D4.4, CCDC116, TAS2R38, NEUROG1, RP11-466P24.5, IL22RA1, NPIPB7, AC138645.1, PRSS33, RP11-350O14.18, COX5BP7, GPR50, CTD-3214H19.16, CTD-2545M3.6, KRT74, RP11-788A1.1, ATP5MC1P4,
ATOH7, CTB-147N14.4, CFAP47, OR51A4, KRT8P7, TEKTL1, TRBV25OR9-2, AC068134.10, OR2T5, ACY3, GJB1, OR2T29, RP11-3M1.3, SPMAP2, KRTAP20-4, OR2T34, TPRX1P1, OR51G1, KRTAP6-3, TAAR5, NYX, TRAV25, RP11-392E22.5, IFNA14, TSSK3,
AC011513.3, CRYGB, RP11-1H8.6, KRTAP19-3, OR56A1, CYCTP, DNM1P49, HMHB1, IFNA10, KRTAP9-8, OR7D4, REG3G, RP1-281E18.1, RP11-168J5.2, RP11-408E5.4, RP11-51L5.7, RP11-805L22.1, SOCS2P1, TRIM77BP, ZCCHC13, OR10G1P, KRTAP4-4, OR4A11P, OR8B8, RP11-513D4.3,
RP11-216M21.4, SPPL2C, IQCF5, OR5BS1, GLYCAM1, RP11-1166P10.8, SNX3P1Y, OR51S1, TRAV7, OR5A1, OR51A7, OR52E2, RP11-88L20.1, AC007908.1, OR7G3, OR3A5P, SETD6P1, TMEM89, PADI6, HNRNPMP2, DEFB118, ZNRF4, OR13H1, FAM209A, IFNA2,
VN1R40P, SLC6A18, PRR23D2, TUBB8P7, OR7G2, RP11-478H13.4, AC006445.1, DFFBP1, MRM3P1, OR2Y1, AC104451.2, PRR5-ARHGAP8, RARRES2P2, XXBAC-B444P24.10, OR5D18, CXorf66, AC005237.2, OR2T3, CST9, FEZF1, OR1M1, OR4K14, RP1-81D8.5, PRR23D1, OR4S2,
OR8K5, KIF2B, MSGN1, OR4X1, KCNK16, FAM181A, CRPP1, OR4S1, HTR1A, ATOH1, ACTRT2, KIR2DL1, NXF2, TEX14BP, RP11-96J19.1, KRTAP10-8, CRYAA, ARHGAP33, OR4B1, ISX, KRTAP10-2, RBM11, RP11-460N20.7, SLC6A19, TM4SF5,
AC016292.3, RP11-370I10.4, CATSPER4, GNRH2, SKOR1, GPR149, RP1-200G19.1, CHAT, KRT76, RP11-219G17.6, RBM22P5, RP11-250H24.2, MRGPRG, FOXN1, OR4D6, PRM2, TBC1D3P1, BPIFB2, RP11-293B20.2, UNGP3, CTC-457E21.10, NIFKP7, RP11-536C10.17, CDK3, RHOV,
NEUROG3, TCP11X1, RPL31P41, OR13A1, NDUFB10P2, IGHV3OR16-15, HESX1, RANP3, TSEN54, RP11-357K9.2, SIRT7, RECQL4, ANHX, RPS27P26, KLK12, RESP18, VN1R35P, C1QTNF12, LY6D, CTA-246H3.8, IGHV1OR21-1, SPDEF, SH3GL1P3, GPBAR1, KRT85,
GLT6D1, NRG2, AC009299.5, KIR3DL3, DCST1, KRT33A, KRT71, MT1CP, RP11-216M21.9, H1-7, TONSL, SERPINA6, CCT8L2, COL11A2, FTLP12, BCL2L12, MTG2, FRG2EP, AC108032.1, KLHL17, BOP1, UBE2FP1, RHO, OR14A2, LA16C-60H5.7,
CLDN25, RPL39P40, AC004840.8, ELFN2, OR10H5, PAX2, MYF6, PAQR4, AC092384.1, HOXD12, CLUH, SERPINA4, ADRM1, ZNF123P, C1orf159, KRTAP16-1, FAM236A, DIS3L2P1, MRGPRX1, DND1, NMD3P1, FAM156B, NOC2L, ZIC2, KIR2DL3,
RP4-800M22.1, TIGD3, NCAPH2, UBA52P7, OR52A1, TEDC2, CCNE1, FBXL6, UNC5A, KCNK7, RP1-228P16.1, TELO2, SLC25A10, GUCA1B, DUS1L, CHMP1A, CIMAP2, CTC-260E6.12, WRAP53, ACD, KLHDC4, ARL13A, GCM2, STK11IP, NOBOX,
PPP1R16A, TOMM40, E2F1, CDT1, OR51V1, CTU2, AC006539.6, MYEOV, FSHR, SLC48A1, GPRIN1, STRA13, ANKRD34B, OR10AC1, CH17-124M20.1, CMTM2, CYP4F29P, ROPN1L, HMGB1P35, PKMYT1, PTX4, CFL1P5, GPR3, DRC10, ATXN7L2
